# positive regulation of RIG-I signaling pathway

Organism: Macaca mulatta
Source: Gene Ontology annotations
Aspect: biological process
Evidence codes: IBA biological aspect of ancestor; IEA electronic annotation

Any process that activates or increases the frequency, rate or extent of RIG-I signaling pathway.

Genes annotated directly (2):
- ZC3HAV1 (zinc finger CCCH-type containing, antiviral 1): involved in, IBA
- ZCCHC3 (zinc finger CCHC-type containing 3): involved in, IBA; IEA

Genes annotated directly: involved in, IEA (10):
- ANKRD17 (ankyrin repeat domain 17)
- PUM1 (pumilio RNA binding family member 1)
- OASL (2'-5'-oligoadenylate synthetase like)
- USP15 (ubiquitin specific peptidase 15)
- PUM2 (pumilio RNA binding family member 2)
- HDAC6 (histone deacetylase 6)
- DDX60 (DExD/H-box helicase 60)
- DHX35 (DEAH-box helicase 35)
- DHX58 (DExH-box helicase 58)
- TRIM15 (tripartite motif containing 15)

Identifier: GO:1900246
Synonyms: positive regulation of DDX58 signaling pathway; positive regulation of retinoic acid inducible gene I signaling pathway; positive regulation of RIG-I signalling pathway; up regulation of DDX58 signaling pathway; up regulation of retinoic acid inducible gene I signaling pathway; up regulation of RIG-I signaling pathway
Parent terms: is a regulation of RIG-I signaling pathway; is a positive regulation of pattern recognition receptor signaling pathway; is a positive regulation of intracellular signal transduction
Regulates: positively regulates RIG-I signaling pathway
